Organism: Mus musculus
Source: Mouse Genome Informatics, Mammalian Phenotype annotations of single-gene genotypes

Genes whose perturbation gives this phenotype (13):
- Kitl (kit ligand): Kitl<Sl-5R>/Kitl<Sl-5R> PMID:12647239; Kitl<Sl-18R>/Kitl<Sl-18R> PMID:12647239; Kitl<Sl-22R>/Kitl<Sl-22R> PMID:12242245; 11 more
- Prkaa1 (protein kinase, AMP-activated, alpha 1 catalytic subunit): Prkaa1<tm1Sbj>/Prkaa1<tm1Sbj> PMID:19050047
- Ttc7 (tetratricopeptide repeat domain 7): Ttc7<hea>/Ttc7<hea> PMID:6678340; Ttc7<hea>/Ttc7<hea> PMID:15155459; Ttc7<fsn>/Ttc7<fsn> PMID:15155459; 1 more
- Kmt2e (lysine (K)-specific methyltransferase 2E): Kmt2e<tm1Apa>/Kmt2e<tm1Apa> PMID:18854576
- Il2 (interleukin 2): Il2<tm1Hor>/Il2<tm1Hor> PMID:7489743
- Hbb (hemoglobin beta chain complex): Hbb<d3th>/Hbb<d3th> PMID:6313205
- Ank1 (ankyrin 1, erythroid): Ank1<nb>/Ank1<nb> PMID:1391963; Ank1<nb>/Ank1<nb> PMID:6763106
- Pbx1 (pre B cell leukemia homeobox 1): Pbx1<tm1Mlc>/Pbx1<tm1Mlc> PMID:11468159
- Rb1 (RB transcriptional corepressor 1): Rb1<tm1Tyj>/Rb1<tm1Tyj> PMID:1406933
- Slc4a1 (solute carrier family 4 (anion exchanger), member 1): Slc4a1<tm1Phsl>/Slc4a1<tm1Phsl> PMID:19567882
- Sptb (spectrin beta, erythrocytic): Sptb<ja>/Sptb<ja> PMID:6763106
- Spta1 (spectrin alpha, erythrocytic 1): Spta1<sph-ha>/Spta1<sph-ha> PMID:6763106; Spta1<sph>/Spta1<sph> PMID:6763106
- Kit (Kit proto-oncogene receptor tyrosine kinase): Kit<W-vkd>/Kit<W-vkd> PMID:12354381

Phenotype: low mean erythrocyte cell number
less than average numbers of red blood cells
Identifier: MP:0002594
Synonyms: low mean erythrocyte count; low mean RBC count; low mean red blood cell count; low mean red blood cell number
Parent terms: is a decreased erythrocyte cell number
